GO Biological Process Annotations
Organism: Homo sapiens
Source: Harmonizome
curated annotations of genes with biological processes

regulation of planar cell polarity pathway involved in neural tube closure: LRP6, NPHP3
  Any process that modulates the frequency, rate or extent of planar cell polarity pathway involved in neural tube closure. (Gene Ontology, GO_2000167)
chromatin organization involved in negative regulation of transcription: BAZ2A, SIRT1
  Any process that stops, prevents, or reduces the frequency, rate or extent of transcription by chromatin organization. (Gene Ontology, GO_0097549)
positive regulation of nodal signaling pathway involved in determination of lateral mesoderm left/right asymmetry: NODAL, SMAD2
  Any process that activates or increases the frequency, rate or extent of nodal signaling pathway involved in determination of lateral mesoderm left/right asymmetry. (Gene Ontology, GO_1900224)
regulation of inositol 1,4,5-trisphosphate-sensitive calcium-release channel activity: HAP1, HTT, MYO5A, PKD2
  Any process that modulates the frequency, rate or extent of the activity of the inositol 1,4,5-trisphosphate-sensitive calcium-release channel. (Gene Ontology, GO_0031585)
response to prostaglandin d: AKR1C2, AKR1C3, PTGDR, PTGFR, TNC
  Any process that results in a change in state or activity of a cell or an organism (in terms of movement, secretion, enzyme production, gene expression, etc.) as a result of a prostagladin D stimulus. (Gene Ontology, GO_0071798)
susceptibility to t cell mediated cytotoxicity: PVR, NECTIN2
  The process of causing a cell to become susceptible to T cell mediated cytotoxicity. (Gene Ontology, GO_0060370)
low-density lipoprotein particle receptor catabolic process: PCSK9
  The chemical reactions and pathways resulting in the breakdown of a low-density lipoprotein particle receptor molecule, a macromolecule that undergoes combination with a hormone, neurotransmitter, drug or intracellular messenger to initiate a change in cell function. (Gene Ontology, GO_0032802)
hematopoietic stem cell migration to bone marrow: GAS6, GPLD1
  The orderly movement of a hematopoietic stem cell into the bone marrow, and its subsequent positioning within defined functional compartments in that microenvironment. A hematopoietic stem cell is a cell from which all cells of the lymphoid and myeloid lineages develop, including blood cells and cells of the immune system. (Gene Ontology, GO_0097241)
cardiac neural crest cell migration involved in outflow tract morphogenesis: HAND2, PITX2, TWIST1
  The orderly movement of a neural crest cell from one site to another that will contribute to the morphogenesis of the outflow tract. (Gene Ontology, GO_0003253)
positive regulation of golgi to plasma membrane protein transport: ACSL3, CNST
  Any process that activates or increases the frequency, rate or extent of the transport of proteins from the Golgi to the plasma membrane. (Gene Ontology, GO_0042998)
regulation of protein phosphatase type 2a activity: HTT, MASTL, TIPRL
  Any process that modulates the activity of the enzyme protein phosphatase type 2A. (Gene Ontology, GO_0034047)
positive regulation of schwann cell differentiation: DICER1, RELA
  Any process that activates or increases the frequency, rate or extent of Schwann cell differentiation. (Gene Ontology, GO_0014040)
protein localization involved in establishment of planar polarity: CELSR1
  Any process in which a protein is transported to, and/or maintained in, a specific location in a cell that contributes to the establishment of planar polarity. (Gene Ontology, GO_0090251)
negative regulation of b cell receptor signaling pathway: CD300A, FCRL5, LPXN, PLCL2, PTPN6
  Any process that stops, prevents, or reduces the frequency, rate or extent of signaling pathways initiated by the cross-linking of an antigen receptor on a B cell. (Gene Ontology, GO_0050859)
regulation of fructose 1,6-bisphosphate 1-phosphatase activity: IFNG
  Any process that modulates the rate, frequency or extent of fructose 1,6-bisphosphate 1-phosphatase activity. Fructose 1,6-bisphosphate 1-phosphatase activity is the catalysis of the reaction: D-fructose 1,6-bisphosphate + H2O = D-fructose 6-phosphate + phosphate. (Gene Ontology, GO_0060549)
negative regulation of cardiac muscle cell differentiation: BMP2, CAV3, DKK1, GSK3A, PI16, PRICKLE1
  Any process that stops, prevents or reduces the frequency, rate or extent of cardiac muscle cell differentiation. (Gene Ontology, GO_2000726)
regulation of branching morphogenesis of a nerve: LRRK2, RTN4, SHOX2
  Any process that modulates the frequency, rate or extent of branching morphogenesis of a nerve. (Gene Ontology, GO_2000172)
regulation of blood vessel endothelial cell proliferation involved in sprouting angiogenesis: DLL4, PDCD10, PPP1R16B
  Any process that modulates the frequency, rate or extent of blood vessel endothelial cell proliferation involved in sprouting angiogenesis. (Gene Ontology, GO_1903587)
efferent axon development in a lateral line nerve: PHOX2B
  The process whose specific outcome is the progression of an efferent axon in a lateral line nerve over time from its formation to the mature structure. This process includes axonogenesis and pathfinding of the efferent axons in any lateral line nerve. (Gene Ontology, GO_0048894)
negative regulation of nerve growth factor production: FURIN
  Any process that stops, prevents, or reduces the frequency, rate, or extent of production of nerve growth factor (NGF). (Gene Ontology, GO_0032904)
substrate-dependent cell migration, cell attachment to substrate: CUZD1, EPB41L5, TNFRSF12A
  The formation of adhesions that stabilize protrusions at the leading edge of a migrating cell; involves integrin activation, clustering, and the recruitment of structural and signaling components to nascent adhesions. (Gene Ontology, GO_0006931)
positive regulation of phospholipid biosynthetic process: ACSL3, FABP3, HTR2A, HTR2B, HTR2C, ZP3
  Any process that activates or increases the frequency, rate or extent of the chemical reactions and pathways resulting in the formation of phospholipids. (Gene Ontology, GO_0071073)
negative regulation of death-inducing signaling complex assembly: PARK7
  Any process that stops, prevents or reduces the frequency, rate or extent of death-inducing signaling complex assembly. (Gene Ontology, GO_1903073)
cardiac neural crest cell development involved in outflow tract morphogenesis: DICER1, HAND2, HES1, JAG1
  The process aimed at the progression of a cardiac neural crest cell over time, from initial commitment of the cell to its specific fate, to the fully functional differentiated cell that contributes to the shaping of the outflow tract. (Gene Ontology, GO_0061309)
metal incorporation into metallo-sulfur cluster: FXN, NFS1
  The formation of a cluster of several metal atoms, including iron, nickel, molybdenum, vanadium, or copper, with one or more bridging (mu-bond) sulfur atoms; amino acids residues in proteins that may ligate the metal sulfur cluster are cysteine, histidine, aspartate, glutamate, serine and cysteine persulfide. (Gene Ontology, GO_0018282)
orbitofrontal cortex development: DRD2, FGFR2
  The progression of the orbitofrontal cortex over time from its initial formation until its mature state. The orbitofrontal cortex is a cerebral cortex region located in the frontal lobe. (Gene Ontology, GO_0021769)
positive regulation of activation of janus kinase activity: AGT, CCL5, GH1, IL12B, IL23A, IL23R
  Any process that increases the frequency or rate of activation of JAK protein. The activation of JAK protein is the process of introducing a phosphate group to a tyrosine residue of a JAK (Janus Activated Kinase) protein, thereby activating it. (Gene Ontology, GO_0010536)
positive regulation of granulocyte macrophage colony-stimulating factor biosynthetic process: CD80, FCER1A, SYK
  Any process that activates or increases the frequency, rate or extent of the chemical reactions and pathways resulting in the formation of granulocyte macrophage colony-stimulating factor. (Gene Ontology, GO_0045425)
positive regulation of lipoprotein particle clearance: GPIHBP1, GPLD1, LIPG
  Any process that increases the rate, frequency, or extent of lipoprotein particle clearance. Lipoprotein particle clearance is the process in which a lipoprotein particle is removed from the blood via receptor-mediated endocytosis and its constituent parts degraded. (Gene Ontology, GO_0010986)
regulation of chronic inflammatory response to antigenic stimulus: IL10, LTA, TNF
  Any process that modulates the frequency, rate, or extent of a chronic inflammatory response to an antigenic stimulus. (Gene Ontology, GO_0002874)
